Transcription factor: ZNF181 (zinc finger protein 181)
Species: Homo sapiens
Database: ChEA3 tissue library, heart
Content: genes co-expressed with the factor in samples of this tissue

Co-expressed genes (300):
ZNF684, ZNF615, ZNF248, ARL14EP, ZFP3, OPA1, OXR1, PLEKHF2, DENND1B, CCDC121, FASTKD2, TCAIM, TMEM170B, TUBE1, FBXL3, ZNF41, FBXO3, AP5M1, PNPLA8, FPGT, TSPAN12, MRPL50, CUL5, PPP2R5C, PIP5K1B,
QTMAN, SETDB2, RAB9B, PPP2R3A, FBXL17, RCHY1, FASTKD1, AFG1L, SLC25A40, ZNF17, TNNI3K, TMEM67, ATE1, CYP39A1, APPL1, DCTN6, CHRM2, EFCAB7, JAK2, PPP1CB, MORC3, BIVM, GZF1, CBR4, FAABTP,
SEPSECS, B3GALNT1, SLC25A46, HOMER1, TOMM70, CFAP418, SNX13, ZNF542P, PDIK1L, CCDC91, RAB28, KRABD2, JAZF1, IBTK, LRRC39, UFL1, GAS2, ZNF780B, LIN7A, RNF19A, FRMD5, NAA30, PAIP2B, QRSL1, UBR3,
CRPPA, TAF9B, KBTBD3, DNAJC27, CPEB3, MMUT, APOOL, RCOR3, MEF2A, ABCD3, COMMD10, LYRM7, PIK3CA, DPY19L2, FGF12, FBXW7, ZNF680, NDUFS1, PLD1, LNX2, MRPS30, KATNAL1, COG5, SOS2, FAM76A,
PRKAA2, PCCA, LYSMD3, ZYG11B, LYRM2, PLCL2, PTCD2, CCSER2, CPNE3, AGL, PNRC2, CTNNA3, MICU3, RBM18, PLN, ZNF304, TRAPPC6B, GNPDA2, FCHO2, LANCL1, USP46, NNT, AKAP19, KLHL7, DNAJC28,
EPM2A, CLK4, GABRA4, EPM2AIP1, ZC3H12C, IFIT5, ARL5A, KIAA1143, ATAD1, ZDHHC17, CASQ2, PCGF5, PIK3R1, SLC30A9, RASSF9, ZFYVE16, TMEM106B, EFHC2, SFMBT1, MFN1, ZNF658, CHIC1, C9orf72, ZNF33A, EIF2A,
ZBED8L, NR3C2, EXOC6B, PLCXD3, BKGD, UBR1, PPP1R3D, RIC8B, AGGF1, PTGR2, MTMR9, LIN9, ZNF559, NR1D2, NDUFAF5, SESN1, USP16, SGCB, VPS36, PEX13, HSF2, ZNF12, ITCH, ZNF432, GSAP,
RMDN1, GUF1, NEK1, INPP4B, ATP8A1, SYCP2, FILIP1, SLK, VWA8, NIPSNAP2, STAM2, ZNF781, RRAGD, PTPN20, ZNF271P, GASK1B, MIA2, UBE3A, ERGIC2, KPNA4, LMOD3, LNPEP, TEFM, PJA2, TRMT13,
PDSS2, MITF, NLGN1, PHF10, PDLIM5, NADK2, GCFC2, RICTOR, ESRRG, ADAM23, IFTAP, CLPX, ZNF25, ZNF790, LIAS, MSANTD4, PTGR3, ARHGAP12, WDSUB1, SNRNP48, CEP70, KCTD9, ARL15, FSD2, RANBP6,
TBC1D4, AGTPBP1, IKZF5, FNIP1, TARS3, AMD1P3, NUBPL, RD3L, RNF146, MTHFD2L, RBAK, DPP8, TENT5A, PIBF1, LZIC, ANK2, NDUFAF6, TRIM69, NDUFB5, RHOQ, TTC33, NDUFA5, PHLDB2, PTER, ZNF230,
TDRD3, ZMYND11, ZNF572, KLHL24, VPS45, TTC21B, IMMP1L, ZNF577, TAPT1, ZNF14, KRIT1, KBTBD2, ZNF132, EPC2, ZNF502, ZNF546, YAF2, DDX59, MAP4K3, DOP1A, DPH6, COPS4, AF186192.5, TIMM21, MED21,
ARHGAP5, LYRM1, MAPDA, LRRC40, PRELID3B, TIGD7, GNPAT, SLAIN2, TMLHE, ATG14, TRMT9B, TMEM126B, GK, PRDX3, GFM2, TRIM23, ZBTB44, DIS3L, GLRB, DPY19L2P1, TM2D1, DNAJC21, VEZF1, RAB33B, PGR
